Set: mllt10
Species: Homo sapiens
Database: Harmonizome dataset GeneRIF Biological Term Annotations
Description: myeloid/lymphoid or mixed-lineage leukemia (trithorax homolog, Drosophila); translocated to, 10. This gene encodes a transcription factor and has been identified as a partner gene involved in several chromosomal rearrangements resulting in various leukemias. Multiple transcript variants encoding different isoforms have been found for this gene. [provided by RefSeq, Sep 2010] (NCBI Entrez Gene Database, 8028)
Set type: biological term
Association: gene-biological term associations from literature-supported statements describing functions of genes
Measurement: association by literature curation

Genes (4):
- PICALM (phosphatidylinositol binding clathrin assembly protein)
- HNRNPH1 (heterogeneous nuclear ribonucleoprotein H1)
- MLLT10 (MLLT10 histone lysine methyltransferase DOT1L cofactor)
- DDX3X (DEAD-box helicase 3 X-linked)
